GO term: molybdopterin cofactor binding
Species: Dictyostelium discoideum
Database: Gene Ontology annotations
Description: Binding to a molybdopterin cofactor (Moco), essential for the catalytic activity of some enzymes, e.g. sulfite oxidase, xanthine dehydrogenase, and aldehyde oxidase. The cofactor consists of a mononuclear molybdenum (Mo-molybdopterin) or tungsten ion (W-molybdopterin) coordinated by one or two molybdopterin ligands.
Identifier: GO:0043546
Synonyms: Moco binding
Parent terms: is a binding
Aspect: molecular function
Evidence codes: IBA biological aspect of ancestor; ISS sequence or structural similarity

Genes annotated directly (2):
- DDB_G0278893 (hypothetical protein): enables, IBA
- xdh (xanthine dehydrogenase): enables, ISS
